Organism: Homo sapiens
Source: BloodGen3 blood transcription modules
Method: co-expression across 16 blood transcriptome conditions

Genes (20):
AGA, ARHGAP17, ATP5IF1, ATP6V0A2, DAZAP1, EEF2K, ENO2, LSS, LUZP1, PHAX, PPP1R14A, PPP1R8, REXO4, RIOK2, SELENOS, SIRT5, SPIN4, SQLE, TOX2, UQCR10

Module: M14.35
Module aggregate: A2
